# ZNF558 (zinc finger protein 558)

Organism: Homo sapiens
Source: ChEA3 tissue library, all tissues
Content: genes co-expressed with the factor in samples of this tissue

Co-expressed genes (300):
SCTR, KLHL8, TCP11X1, KATNAL1, HADHAP1, TCF23, AEBP2, SLC14A2, KRTAP5-7, CDKL2, AC024937.6, KLHL28, AC108868.3, OLA1P3, PLEKHD1, RP11-307A17.2, FAM221A, ZNF486, YWHAQP5, JHY, TULP2, RP11-1016B18.1, ZNF713, FBXO48, CABP4,
TRIM73, RP11-713H12.2, ATP5PBP1, SLC30A4, ZNF667, PKD1L2, ZNF845, HINFP, ZNF772, ZFP14, PAAF1, OPRD1, FOXL2NB, RP11-74M13.4, MINDY2, DLX6, WSB1, MARCHF6, ACKR2, AP006285.1, AP006285.2, RP5-1000K24.2, TMEM213, MCF2L2, CATSPER2,
CEP112, SKP1, GRAMD4P3, TECTB, RP11-646I6.3, C5AR2, NOTO, ZBTB8B, NAPG, PYROXD1, RP11-863K10.4, LINC02210, RP11-805L22.2, C2orf92, ACTR10, ZNF286B, ZNF785, RP11-153M7.3, PDS5B, RICTOR, C18orf32, KMT2E, ZNF8-ERVK3-1, SYT14, USHBP1,
RP11-15G8.1, CTD-2517O10.5, ZDHHC2, SLC30A8, ZNF621, CTC-281F24.3, ZNF382, PRSS27, FOXO1, CHD7, MTPAP, IDO2, AC156455.2, MEIS1, RPS6KA5, SLC27A5, SNX29, RP11-281O15.7, CSTF3, MTFMT, ZNF716, TSLIG3C, RP11-169L17.3, NDE1P2, GTPBP10,
CDH12, CCDC30, ZNF791, SCAI, EPM2AIP1, RP11-386G11.11, AC007040.11, ZBTB8A, AP4S1, CRX, TMEM254, POLK, MPHOSPH9, CATIP, WDR97, CTD-2542C24.2, CATSPERG, MDS2, NUGGC, TM2D3, TUBA1A, TMEM236, NOS1, ZNF793, ZNF91,
POLN, C1orf74, PDE6A, HTR1DP1, RP11-455G16.1, RGS9, RP11-124L9.1, ZNF603P, TSEN2, SPATS2, HCAR1, GS1-124K5.2, SSBP2, TMEM67, ZNF568, ARGLU1, TMEM266, ADRA1A, CA5A, EID2B, SNTG1, SLIRP-OT1, LDHAL6CP, RPL10AP1, KLHL7,
TRMT10B, CCDC38, CIBAR1P2, ODAPH, GSTA4, OTUD6A, ZNF347, PHETA1, HYPK, IZUMO2, NSD3, RP11-1348G14.1, TCP11X2, P2RX5-TAX1BP3, FRMPD1, ZNF891, DMAC2L, RP11-435I10.4, ZNF674, C2orf81, HERC2P5, CYP3A43, NCMAP, ETNK1, GPR137C,
CEP83, DET1, BMS1P2, PSMC6, TAF8, PCDHGA6, MOGAT3, IL12RB1, LHFPL5, C6orf141, WDR93, WNT9B, RFTN1P1, ZNF385C, HERC2P8, IFNW1, OR4A14P, CEACAM22P, GLRA1, FAR2P3, DISP2, PDXDC2P, TGFBR1, CFAP68, TMPRSS11BNL,
ZNF506, PXYLP1, CROCCP3, IARS2P1, XKR9, ASB3, PCDHGA8, ZNF677, ZNF320, C4orf36, TMEM192, TBX6, TBXA2R, MTND4P30, GSX2, WTIP, ZNF684, STRC, DNAJC16, JAKMIP2, NICN1, ZNF843, ASPA, KCNV1, RP11-33B1.1,
LRMDA, ZNF556, ZNF665, SCAND2P, C1orf167, PSMD10P2, CADM1, CTD-2245F17.3, SLC26A8, PRR19, RP11-106J23.1, CAGE1, TM2D1, GABPB2, ACBD7, CTD-2206N4.4, RP11-270M14.1, RP11-153I24.5, PLA2G2C, MPV17L, TBC1D24, NT5C3AP1, C12orf76, GALR1, FFAR4,
F2RL3, RP4-593M8.1, ZNF70, RP11-286N22.8, PNPLA5, KLHL33, RCN2, NIM1K, ZNF383, PDE12, SEC61A2, HAP1, DDX50P1, MTND1P32, AL353898.1, MAGEA10, MORN3, DHFR2, RP11-266L9.1, ZNF233, GTF2IRD2, ZNF738, ZNF829, ZNF396, KB-1562D12.2,
ZNF445, ZNF483, GK5, LYRM2, SRGAP3, MDM4, ZNF397, CTD-2349B8.1, PRORY, MPLKIP, MRFAP1L1, LRRC57, MON1B, CALM2, GPATCH1, HRH4, KCNG4, ZNF814, RP11-730A19.5, FNBP1L, FUT2, FBXO25, ARMCX4, ZNF726, HELB
